# small sebaceous gland

Organism: Mus musculus
Source: Mouse Genome Informatics, Mammalian Phenotype annotations of single-gene genotypes

decreased size of the sebum secreting glands of the hair shaft

Genes whose perturbation gives this phenotype (9):
- Cbx7 (chromobox 7): Cbx7<tm1a(KOMP)Wtsi>/Cbx7<tm1a(KOMP)Wtsi> PMID:23870131
- Plin2 (perilipin 2): Plin2<tm1Chan>/Plin2<tm1Chan> PMID:23688400
- Hr (Hr, lysine demethylase and nuclear receptor corepressor): Hr<rh-Chr>/Hr<rh-Chr> PMID:9832318
- Pex3 (peroxisomal biogenesis factor 3): Pex3<tm1a(EUCOMM)Wtsi>/Pex3<tm1a(EUCOMM)Wtsi> PMID:24721909
- Mpv17 (MpV17 mitochondrial inner membrane protein): Mpv17/Mpv17 PMID:18818194
- Cst6 (cystatin E/M): Cst6<ichq>/Cst6<+> PMID:9212754
- Scd1 (stearoyl-Coenzyme A desaturase 1): Scd1<ab-2J>/Scd1<ab-2J> PMID:10854228
- Tm9sf4 (transmembrane 9 superfamily member 4): Tm9sf4<tm1a(KOMP)Wtsi>/Tm9sf4<tm1a(KOMP)Wtsi> PMID:24721909
- Far2 (fatty acyl CoA reductase 2): Far2<tm2b(KOMP)Wtsi>/Far2<tm2b(KOMP)Wtsi> PMID:30372477

Further genes annotated to more specific terms (13):
Gata5, Tgfa, Awat2, Kiss1, Lmna, Lepr, Nhlh2, Ptch1, Kiss1r, Gnrhr, Traf6, Twist2, Mab21l1

Identifier: MP:0012725
Synonyms: decreased sebaceous gland size; reduced sebaceous gland size
Parent terms: is a abnormal sebaceous gland morphology
Child terms with annotated genes: sebaceous gland atrophy (3); small male preputial gland (7); sebaceous gland hypoplasia (6); small perianal sebaceous gland (2)
